Organism: Mus musculus
Source: Mouse Genome Informatics, Mammalian Phenotype annotations of single-gene genotypes

Genes whose perturbation gives this phenotype (2):
- Tnfrsf11b (tumor necrosis factor receptor superfamily, member 11b (osteoprotegerin)): Tnfrsf11b<tm1Khs>/Tnfrsf11b<tm1Khs> PMID:16564235
- Fgfr1 (fibroblast growth factor receptor 1): Fgfr1<Hspy>/Fgfr1<+> PMID:15630379

Phenotype: abnormal incus body morphology
any structural anomaly of the flat, main part of the incus that articulates with the head of the malleus; two spines, the short and long processes, arise from the lower posterior part of the body and diverge from each other in a right angle
Identifier: MP:0030399
Synonyms: abnormal corpus incudis morphology
Parent terms: is a abnormal incus morphology
